Organism: Homo sapiens
Source: Enrichr library Virus-Host PPI P-HIPSTer 2020
Set type: human proteins that interact, or are predicted to interact, with a virus or viral protein
Resource: http://phipster.org/

Genes (55):
ABCA10, ABCA12, ABCA6, ABCA7, ABCA8, ABCA9, ABCB1, ABCB11, ABCB4, ABCB5, ABCB8, ABCB9, ABCC1, ABCC10, ABCC11, ABCC12, ABCC3, ABCC4, ABCC5, ABCC6, ABCC8, ABCC9, ABCD4, ABCE1, ABCG8,
ATM, BRCA1, CDK2, CFTR, CHTF18, CSNK2A1, DHX15, ESR1, EZR, FN1, GRB2, MSH2, MSN, NPM1, OPA1, RAD23B, SRC, STAT1, STAT3, SUMO1, SUMO2, TAP1, TAP2, TARS1, TERF2,
TK1, TRIB3, UBC, UBD, VCP

Set: Human adenovirus 46 IVa2
